urease complex
Schizosaccharomyces pombe, Gene Ontology annotations

A multiprotein nickel-containing complex that possesses urease activity (catalysis of the hydrolysis of urea to ammonia and carbon dioxide).

Identifier: GO:0035550
Parent terms: is a catalytic complex; part of cytoplasm
Aspect: cellular component
Evidence codes: IEA electronic annotation

Genes annotated directly (1):
- ure2 (nickel-dependent urease Ure2): part of, IEA
